Glandular cells, Skin
Homo sapiens, singleCellBase

Papers: SFRP2/DPP4 and FMO1/LSP1 Define Major Fibroblast Populations in Human Skin
Tissue: Skin

Markers, PMID 29080679 (1):
- XK (X-linked Kx blood group antigen, Kell and VPS13A binding protein)
